Organism: Homo sapiens
Source: Harmonizome dataset HMDB Metabolites of Enzymes
Set type: metabolite
Association: protein-metabolite associations by manual literature curation
Measurement: association by literature curation

Genes (34):
APOA1 APOA4 APOA5 APOB APOC3 APOE CD36 CEL CES1 CETP CPT1A CPT1B CPT2 DGAT1 DGAT2 LIPA LIPC LIPE LIPF LIPG LPL MGLL MOGAT1 MOGAT2 MOGAT3
MTTP P4HB PLB1 PNLIP PNLIPRP1 PNLIPRP2 PNPLA3 PNPLA4 SLC27A1

Gene list: TG(22:1(13Z)/20:2n6/22:5(7Z,10Z,13Z,16Z,19Z))
Link: http://www.hmdb.ca/metabolites/HMDB51711
